# PD227570

Organism: Homo sapiens
Source: Probes & Drugs

Targets (7):
- ALDH1A1 (aldehyde dehydrogenase 1 family member A1): biochemical pActivity 4.5
- HPGD (15-hydroxyprostaglandin dehydrogenase): biochemical pActivity 4.95
- HTT (huntingtin): biochemical pActivity 5.0
- KDM4E (lysine demethylase 4E): biochemical pActivity 4.95
- MAPT (microtubule associated protein tau): biochemical pActivity 5.1
- NPSR1 (neuropeptide S receptor 1): biochemical pActivity 5.8
- RORC (RAR related orphan receptor C): biochemical pActivity 4.9
